PLXNA1
Homo sapiens, Harmonizome dataset Pathway Commons Protein-Protein Interactions

plexin A1.  (NCBI Entrez Gene Database, 5361)

Link: http://www.ncbi.nlm.nih.gov/gene/5361
Set type: interacting protein
Association: protein-protein associations from low-throughput or high-throughput protein-protein interaction data
Measurement: association by data aggregation

Genes (26):
RHOD, UBC, SEMA6D, FES, DPYSL2, CRMP1, PAK3, FBXO6, PAK2, PDIA3, RRAS, LIMK1, NRP1, FYN, CDK5, AKT1, NPTX1, PLXNB1, PAK1, DPYSL4, DPYSL5, DPYSL3, GSK3B, RHOA, RND1,
KDR
